# Erythrophagocytosis, Liver

Organism: Mus musculus
Source: singleCellBase
Tissue: Liver

Markers, PMID 32663195 (2):
Hba-a1, Marco

Papers: Hemolysis transforms liver macrophages into antiinflammatory erythrophagocytes
